# Female infertility

Organism: Homo sapiens
Source: Human Phenotype Ontology gene annotations

Genes with this phenotype in their diseases (96):
- ASTL (astacin like metalloendopeptidase): oocyte maturation defect 11 (OMIM:619643, 2/2)
- BRWD1 (bromodomain and WD repeat domain containing 1): Primary ciliary dyskinesia (ORPHA:244, occasional)
- BTG4 (BTG anti-proliferation factor 4): oocyte maturation defect 8 (OMIM:619009, 4/4)
- CCDC39 (coiled-coil domain 39 molecular ruler complex subunit): Primary ciliary dyskinesia (ORPHA:244, occasional)
- CCDC40 (coiled-coil domain 40 molecular ruler complex subunit): Primary ciliary dyskinesia (ORPHA:244, occasional)
- CCNO (cyclin O): Primary ciliary dyskinesia (ORPHA:244, occasional)
- CDC20 (cell division cycle 20): oocyte maturation defect 14 (OMIM:620276, 5/5); Female infertility due to oocyte meiotic arrest (ORPHA:488191, obligate)
- CFAP221 (cilia and flagella associated protein 221): Primary ciliary dyskinesia (ORPHA:244, occasional)
- CFAP298 (cilia and flagella associated protein 298): Primary ciliary dyskinesia (ORPHA:244, occasional)
- CFAP300 (cilia and flagella associated protein 300): Primary ciliary dyskinesia (ORPHA:244, occasional)
- CFAP74 (cilia and flagella associated protein 74): Primary ciliary dyskinesia (ORPHA:244, occasional)
- CHEK1 (checkpoint kinase 1): Female infertility due to oocyte meiotic arrest (ORPHA:488191, obligate); oocyte/zygote/embryo maturation arrest 21 (OMIM:620610, 11/11)
- CLXN (calaxin): Primary ciliary dyskinesia (ORPHA:244, occasional)
- CYP19A1 (cytochrome P450 family 19 subfamily A member 1): Aromatase deficiency (ORPHA:91, very frequent)
- DAW1 (dynein assembly factor with WD repeats 1): Primary ciliary dyskinesia (ORPHA:244, occasional)
- DNAAF1 (dynein axonemal assembly factor 1): Primary ciliary dyskinesia (ORPHA:244, occasional)
- DNAAF11 (dynein axonemal assembly factor 11): Primary ciliary dyskinesia (ORPHA:244, occasional)
- DNAAF19 (dynein axonemal assembly factor 19): Primary ciliary dyskinesia (ORPHA:244, occasional)
- DNAAF2 (dynein axonemal assembly factor 2): Primary ciliary dyskinesia (ORPHA:244, occasional)
- DNAAF3 (dynein axonemal assembly factor 3): Primary ciliary dyskinesia (ORPHA:244, occasional)
- DNAAF4 (dynein axonemal assembly factor 4): Primary ciliary dyskinesia (ORPHA:244, occasional)
- DNAAF5 (dynein axonemal assembly factor 5): Primary ciliary dyskinesia (ORPHA:244, occasional)
- DNAAF6 (dynein axonemal assembly factor 6): Primary ciliary dyskinesia (ORPHA:244, occasional)
- DNAH1 (dynein axonemal heavy chain 1): ciliary dyskinesia, primary, 37 (OMIM:617577, 1/1); Primary ciliary dyskinesia (ORPHA:244, occasional)
- DNAH11 (dynein axonemal heavy chain 11): Primary ciliary dyskinesia (ORPHA:244, occasional)
- DNAH5 (dynein axonemal heavy chain 5): Primary ciliary dyskinesia (ORPHA:244, occasional)
- DNAH7 (dynein axonemal heavy chain 7): Primary ciliary dyskinesia (ORPHA:244, occasional)
- DNAH9 (dynein axonemal heavy chain 9): Primary ciliary dyskinesia (ORPHA:244, occasional)
- DNAI1 (dynein axonemal intermediate chain 1): Primary ciliary dyskinesia (ORPHA:244, occasional)
- DNAI2 (dynein axonemal intermediate chain 2): Primary ciliary dyskinesia (ORPHA:244, occasional)
- DNAJB13 (DnaJ heat shock protein family (Hsp40) member B13): Primary ciliary dyskinesia (ORPHA:244, occasional)
- DNAL1 (dynein axonemal light chain 1): Primary ciliary dyskinesia (ORPHA:244, occasional)
- DRC1 (dynein regulatory complex subunit 1): Primary ciliary dyskinesia (ORPHA:244, occasional)
- DRC2 (dynein regulatory complex subunit 2): Primary ciliary dyskinesia (ORPHA:244, occasional)
- DRC4 (dynein regulatory complex subunit 4): Primary ciliary dyskinesia (ORPHA:244, occasional)
- FBXO43 (F-box protein 43): oocyte maturation defect 12 (OMIM:619697, 4/4); Female infertility due to oocyte meiotic arrest (ORPHA:488191, obligate)
- FIGLA (folliculogenesis specific bHLH transcription factor): premature ovarian failure 6 (OMIM:612310, 4/4)
- FOXJ1 (forkhead box J1): Primary ciliary dyskinesia (ORPHA:244, occasional)
- FOXL2 (forkhead box L2): blepharophimosis, ptosis, and epicanthus inversus syndrome (OMIM:110100); Blepharophimosis-ptosis-epicanthus inversus syndrome plus (ORPHA:572333, occasional)
- GAS2L2 (growth arrest specific 2 like 2): Primary ciliary dyskinesia (ORPHA:244, occasional)
- GGPS1 (geranylgeranyl diphosphate synthase 1): muscular dystrophy, congenital hearing loss, and ovarian insufficiency syndrome (OMIM:619518, 3/3)
- HSF2BP (heat shock transcription factor 2 binding protein): premature ovarian failure 19 (OMIM:619245, 3/3)
- HYDIN (HYDIN axonemal central pair apparatus protein): Primary ciliary dyskinesia (ORPHA:244, occasional)
- KASH5 (KASH domain containing 5): Primary Ovarian Insufficiency 22 (OMIM:620548, 1/1)
- KPNA7 (karyopherin subunit alpha 7): oocyte/zygote/embryo maturation arrest 17 (OMIM:620319, 10/10); Female infertility due to oocyte meiotic arrest (ORPHA:488191, obligate)
- LRRC56 (leucine rich repeat containing 56): Primary ciliary dyskinesia (ORPHA:244, occasional)
- MCIDAS (multiciliate differentiation and DNA synthesis associated cell cycle protein): Primary ciliary dyskinesia (ORPHA:244, occasional)
- MEI1 (meiotic double-stranded break formation protein 1): hydatidiform mole, recurrent, 3 (OMIM:618431, 2/2)
- MEIOB (meiosis specific with OB-fold): premature ovarian failure 23 (OMIM:620686, 5/5)
- MGA (MAX dimerization protein MGA): Premature Ovarian Failure 26 (OMIM:621065)
- MOS (MOS proto-oncogene, serine/threonine kinase): oocyte/zygote/embryo maturation arrest 20 (OMIM:620383, 3/3); Female infertility due to oocyte meiotic arrest (ORPHA:488191, obligate)
- MSH4 (mutS homolog 4): premature ovarian failure 20 (OMIM:619938, 2/2)
- MSH5 (mutS homolog 5): premature ovarian failure 13 (OMIM:617442, 2/2)
- NEK10 (NIMA related kinase 10): Primary ciliary dyskinesia (ORPHA:244, occasional)
- NLRP2 (NLR family pyrin domain containing 2): Female infertility due to oocyte meiotic arrest (ORPHA:488191, obligate); oocyte/zygote/embryo maturation arrest 18 (OMIM:620332, 5/5)
- NLRP5 (NLR family pyrin domain containing 5): Female infertility due to oocyte meiotic arrest (ORPHA:488191, obligate); oocyte/zygote/embryo maturation arrest 19 (OMIM:620333, 3/3)
- NLRP7 (NLR family pyrin domain containing 7): oocyte/zygote/embryo maturation arrest 25 (OMIM:621471, 4/4); Female infertility due to oocyte meiotic arrest (ORPHA:488191, obligate)
- NME5 (NME/NM23 family member 5): Primary ciliary dyskinesia (ORPHA:244, occasional)
- NME8 (NME/NM23 family member 8): Primary ciliary dyskinesia (ORPHA:244, occasional)
- ODAD1 (outer dynein arm docking complex subunit 1): Primary ciliary dyskinesia (ORPHA:244, occasional)
- ODAD2 (outer dynein arm docking complex subunit 2): Primary ciliary dyskinesia (ORPHA:244, occasional)
- ODAD3 (outer dynein arm docking complex subunit 3): Primary ciliary dyskinesia (ORPHA:244, occasional)
- ODAD4 (outer dynein arm docking complex subunit 4): Primary ciliary dyskinesia (ORPHA:244, occasional)
- OFD1 (OFD1 centriole and centriolar satellite protein): Primary ciliary dyskinesia (ORPHA:244, occasional)
- PABPC1L (poly(A) binding protein cytoplasmic 1 like): oocyte/zygote/embryo maturation arrest 22 (OMIM:621093, 10/10)
- PADI6 (peptidyl arginine deiminase 6): Female infertility due to oocyte meiotic arrest (ORPHA:488191, obligate)
- PANX1 (pannexin 1): oocyte maturation defect 7 (OMIM:618550); Female infertility due to oocyte meiotic arrest (ORPHA:488191, obligate)
- PATL2 (PAT1 homolog 2): oocyte maturation defect 4 (OMIM:617743, 4/4); Female infertility due to oocyte meiotic arrest (ORPHA:488191, obligate)
- PGR (progesterone receptor): Progesterone Resistance (OMIM:264080)
- POF1B (POF1B actin binding protein): premature ovarian failure 2B (OMIM:300604, 5/5)
- PRLR (prolactin receptor): familial hyperprolactinemia (OMIM:615555, 1/3)
- PSMC3IP (PSMC3 interacting protein): ovarian dysgenesis 3 (OMIM:614324)
- REC114 (REC114 meiotic recombination protein): oocyte maturation defect 10 (OMIM:619176, 2/2)
- RPGR (retinitis pigmentosa GTPase regulator): Primary ciliary dyskinesia (ORPHA:244, occasional)
- RSPH1 (radial spoke head component 1): Primary ciliary dyskinesia (ORPHA:244, occasional)
- RSPH3 (radial spoke head 3): Primary ciliary dyskinesia (ORPHA:244, occasional)
- RSPH4A (radial spoke head component 4A): Primary ciliary dyskinesia (ORPHA:244, occasional)
- RSPH9 (radial spoke head component 9): Primary ciliary dyskinesia (ORPHA:244, occasional)
- SPAG1 (sperm associated antigen 1): Primary ciliary dyskinesia (ORPHA:244, occasional)
- SPATA22 (spermatogenesis associated 22): Primary Ovarian Insufficiency 25 (OMIM:621002, 2/2)
- SPEF2 (sperm flagellar and cilia associated 2): Primary ciliary dyskinesia (ORPHA:244, occasional)
- STK36 (serine/threonine kinase 36): Primary ciliary dyskinesia (ORPHA:244, occasional)
- SYCP2L (synaptonemal complex protein 2 like): premature ovarian failure 24 (OMIM:620840, 2/2)
- TLE6 (TLE family member 6, subcortical maternal complex member): preimplantation embryonic lethality 1 (OMIM:616814); Female infertility due to oocyte meiotic arrest (ORPHA:488191, obligate)
- TOP6BL (TOP6B like initiator of meiotic double strand breaks): hydatidiform mole, recurrent, 4 (OMIM:618432, 2/2)
- TRIP13 (thyroid hormone receptor interactor 13): oocyte maturation defect 9 (OMIM:619011, 5/5)
- TTC12 (tetratricopeptide repeat domain 12): Primary ciliary dyskinesia (ORPHA:244, occasional)
- TUBA1C (tubulin alpha 1c): oocyte/zygote/embryo maturation arrest 24 (OMIM:621232, 2/2)
- TUBA4A (tubulin alpha 4a): oocyte/zygote/embryo maturation arrest 23 (OMIM:621231, 7/7)
- TUBB8 (tubulin beta 8 class VIII): oocyte maturation defect 2 (OMIM:616780); Female infertility due to oocyte meiotic arrest (ORPHA:488191, obligate)
- WEE2 (WEE2 oocyte meiosis inhibiting kinase): oocyte maturation defect 5 (OMIM:617996, 4/4); Female infertility due to oocyte meiotic arrest (ORPHA:488191, obligate)
- ZFP36L2 (ZFP36 like 2 zinc finger CCCH-type): oocyte maturation defect 13 (OMIM:620154, 2/2); Female infertility due to oocyte meiotic arrest (ORPHA:488191, obligate)
- ZMYND10 (zinc finger MYND-type containing 10): Primary ciliary dyskinesia (ORPHA:244, occasional)
- ZP1 (zona pellucida glycoprotein 1): female infertility due to zona pellucida defect (OMIM:615774, 4/4)
- ZP2 (zona pellucida glycoprotein 2): oocyte maturation defect 6 (OMIM:618353)
- ZP3 (zona pellucida glycoprotein 3): oocyte maturation defect 3 (OMIM:617712, 6/6)

Identifier: HP:0008222
Parent terms: is a Infertility; is a Decreased fertility in females
